# Precocious atherosclerosis

Organism: Homo sapiens
Source: DisGeNET, all sources
Class: Pathologic Function

Score 0.1 to 0.3 (9):
APOB, LDLR, LMNA, TNXB, LDLRAP1, ABCG5, ABCG8, APOA5, PCSK9

UMLS: C4021654
